# chronic granulomatous disease

Organism: Saccharomyces cerevisiae S288C
Source: Alliance of Genome Resources disease annotations
Evidence codes: IEA electronic annotation

A phagocyte bactericidal dysfunction characterized by an inability to resist repeated infectious diseases and a tendency to develop chronic inflammation. Life-threatening recurrent fungal and bacterial infections affecting the skin, lungs, liver, lymph nodes, and bones may occur along with swollen areas of inflamed tissues known as granulomas that can be widely distributed.

Associated genes (3):
- AIM14 (putative metalloreductase): implicated via orthology, IEA based on CYBB (Hsa)
- FRE5 (putative ferric-chelate reductase): implicated via orthology, IEA based on CYBB (Hsa)
- FRE8 (putative ferric-chelate reductase): implicated via orthology, IEA based on CYBB (Hsa)

Further genes annotated to more specific terms (2):
BEM1, FRE1

Identifier: DOID:3265
Synonyms: autosomal recessive chronic granulomatous disease; Bridges-Good syndrome; CGD; chronic granulomatous diseases; congenital dysphagocytosis; Quie syndrome
Parent terms: is a phagocyte bactericidal dysfunction
Child terms with annotated genes: autosomal recessive chronic granulomatous disease 3 (1); X-linked chronic granulomatous disease (4)
